INIP (Homo sapiens): relations recorded in curated interaction databases

INIP interacts with APP (BioGRID) [PMID 21832049]; ARID5A (IntAct/BioGRID) [PMID 32296183]; BAG3 (BioGRID) [PMID 23824909]; BPIFA1 (IntAct/BioGRID) [PMID 32296183]; BRD4 (BioGRID) [PMID 35987950]; BTNL9 (BioGRID) [PMID 33961781]; CFTR (IntAct) [PMID 35156780]; CHAMP1 (IntAct/BioGRID) [PMID 26496610]; COMTD1 (IntAct/BioGRID) [PMID 26186194, 28514442, 33961781]; CSNK2A2 (BioGRID) [PMID 35271311]; DGCR6 (IntAct/BioGRID) [PMID 32296183]; DGCR6L (IntAct/BioGRID) [PMID 32296183]; DLD (IntAct/BioGRID) [PMID 29128334]; GTF3C6 (BioGRID) [PMID 22939629]; H2BC21 (BioGRID) [PMID 35271311]; H4C1 (BioGRID) [PMID 30804502]; H4C11 (BioGRID) [PMID 30804502]; H4C12 (BioGRID) [PMID 30804502]; H4C13 (BioGRID) [PMID 30804502]; H4C14 (BioGRID) [PMID 30804502]; H4C15 (BioGRID) [PMID 30804502]; H4C16 (BioGRID) [PMID 30804502]; H4C2 (BioGRID) [PMID 30804502]; H4C3 (BioGRID) [PMID 30804502]; H4C4 (BioGRID) [PMID 30804502].
INIP interacts with H4C5 (BioGRID) [PMID 30804502]; H4C6 (BioGRID) [PMID 30804502]; H4C8 (BioGRID) [PMID 30804502]; H4C9 (BioGRID) [PMID 30804502]; HMGA1 (BioGRID) [PMID 35271311]; HNRNPCL2 (BioGRID) [PMID 33961781]; HTRA4 (IntAct/BioGRID) [PMID 31470122]; INTS14 (BioGRID) [PMID 35271311]; INTS3 (BioGRID) [PMID 19683501, 22939629, 26344197]; KRT34 (IntAct/BioGRID) [PMID 32296183]; MYC (BioGRID) [PMID 35013218]; MYCN (BioGRID) [PMID 35013218]; NABP1 (IntAct/BioGRID) [PMID 19683501, 26496610]; NABP2 (IntAct/BioGRID) [PMID 19683501, 26344197, 26496610, 33961781]; NUCKS1 (BioGRID) [PMID 35271311]; PNKD (IntAct/BioGRID) [PMID 26186194, 28514442]; POLR2B (BioGRID) [PMID 35271311]; POLR2E (BioGRID) [PMID 35271311]; POLR2F (BioGRID) [PMID 35271311]; POLR2K (BioGRID) [PMID 35271311]; PPP2CA (BioGRID) [PMID 35271311]; RBPMS (IntAct/BioGRID) [PMID 25416956, 29892012]; SEM1 (BioGRID) [PMID 35271311]; SIGLECL1 (IntAct/BioGRID) [PMID 28514442, 33961781]; SSRP1 (BioGRID) [PMID 35271311].
INIP interacts with SUPT5H (BioGRID) [PMID 35271311]; TACSTD2 (BioGRID) [PMID 33961781]; TIPARP (BioGRID) [PMID 35439318]; TOP1 (BioGRID) [PMID 35271311]; ZRANB1 (BioGRID) [PMID 35944360].
INIP is in a complex with INTS3 (IntAct) [PMID 14681455, 19605351, 19683501, 24630995]; NABP1 (IntAct) [PMID 14681455, 19605351, 19683501, 24630995]; NABP2 (IntAct) [PMID 14681455, 19605351, 19683501, 24630995].